# serine-type peptidase activity

Organism: Escherichia coli K-12
Source: Gene Ontology annotations
Aspect: molecular function
Evidence codes: IDA direct assay; IEA electronic annotation; IMP mutant phenotype; ISM sequence model; RCA reviewed computational analysis

Catalysis of the hydrolysis of peptide bonds in a polypeptide chain by a catalytic mechanism that involves a catalytic triad consisting of a serine nucleophile that is activated by a proton relay involving an acidic residue (e.g. aspartate or glutamate) and a basic residue (usually histidine).

Genes annotated directly (4):
- degS (serine endoprotease): enables, IMP PMID:17981123
- lon (Lon protease): enables, RCA PMID:9620272
- clpP (ATP-dependent Clp protease proteolytic subunit): enables, IDA PMID:8407953
- degP (periplasmic serine endoprotease DegP): enables, IMP PMID:7557477; ISM PMID:9041651

Genes annotated directly: enables, IEA (7):
lepB, pepE, prc, ptrB, sppA, ydgD, yjfP

Further genes annotated to more specific terms (22):
dacA, dacB, dacC, dacD, degQ, ftsI, glpG, ldtA, ldtB, ldtC, ldtD, ldtE, lexA, mepA, mrcA, mrdA, ompT, PBP1Balpha, pbpG, sohB, ycbZ, yfeW

Identifier: GO:0008236
Parent terms: is a peptidase activity; is a serine hydrolase activity
Child terms with annotated genes: serine-type endopeptidase activity (17); serine-type exopeptidase activity (15)
